Organism: Homo sapiens
Source: Enrichr library Rummagene kinases
Set type: gene sets mined from supplementary tables of open-access papers
Resource: https://rummagene.com/

Genes (95):
ADAM33 AGFG2 ANGPT4 APOL1 APOL2 BCL2L1 CD38 CEP290 CERS4 COL7A1 CRISPLD2 CYP7B1 DYNC1I1 EEF1A2 ENC1 ENPP4 ENPP5 EPHB3 EPHX2 ETS2 F3 FAM111A FAM171A2 FRAS1 GABRA5
GABRE GLYCTK GNG11 GPC1 GPM6B GPRC5C GRB14 GSN H1-3 HNRNPA3 IGF2BP1 IGF2BP3 IGSF10 IL17RC IL17RE IL6 ITGA3 KCNAB1 LGI4 LRFN4 LRRC4C MAF MET MICALL1 MTUS1
MX1 MX2 MYH2 N4BP2 NCKAP5 NHLH1 OLFML1 PCMTD2 PDE3A PLXDC2 POSTN RBMS3 RNPEP RPA2 RUNX1T1 SCN3A SCN9A SCRN2 SDK1 SERPINB9 SFRP4 SLC16A12 SLCO4C1 SNRPE SPATA13
SPOCD1 SRGN TAFA2 TBC1D1 TCF4 TERF1 TGFBR1 TMED7 TMED7-TICAM2 TMEM119 TMEM165 TMEM168 TPM2 TRIM63 TRIOBP TSPAN1 TSPO XRCC1 ZNF521 ZNF704

Set: PMC6308911-mmc1.xlsx-ENCODE IR IGH NGH-Unnamed 20 INSR
Study: PMC6308911
